CNOT3 (Homo sapiens): relations recorded in MSigDB transcription factor motif sets

CNOT3 has its expression controlled by E2F1; ELK1; GATA1; GATA2; LMO2; MAZ; PCBP1; SP1; YY1.